# L-gulonate 3-dehydrogenase activity

Organism: Rattus norvegicus
Source: Gene Ontology annotations
Aspect: molecular function
Evidence codes: IBA biological aspect of ancestor; IEA electronic annotation; ISO sequence orthology; ISS sequence or structural similarity

Catalysis of the reaction: L-gulonate + NAD+ = 3-dehydro-L-gulonate + H+ + NADH.

Genes annotated directly (1):
- Cryl1 (crystallin, lambda 1): enables, IEA; ISS; IBA; ISO

Identifier: GO:0050104
Parent terms: is a oxidoreductase activity, acting on the CH-OH group of donors, NAD or NADP as acceptor
